structural molecule activity
Bos taurus, Gene Ontology annotations

The action of a molecule that contributes to the structural integrity of a complex.

Identifier: GO:0005198
Parent terms: is a molecular_function
Child terms with annotated genes: structural constituent of ribosome (337); structural constituent of cytoskeleton (59); extracellular matrix structural constituent (52); structural constituent of eye lens (22); structural constituent of bone (1); structural constituent of muscle (17); structural constituent of nuclear pore (20); structural constituent of myelin sheath (8); structural constituent of skin epidermis (44); structural constituent of chromatin (107); structural molecule activity conferring elasticity (3); structural constituent of synapse (14); structural constituent of cytoplasmic lattice (4); protein complex scaffold activity (15); structural constituent of proteasome (6); structural constituent of nuclear lamina (1)
Aspect: molecular function
Further genes annotated only to more specific terms: 650
Evidence codes: IBA biological aspect of ancestor; IDA direct assay; IEA electronic annotation; ISS sequence or structural similarity; NAS non-traceable author statement

Genes annotated directly (9):
- ATP5F1D (ATP synthase F1 subunit delta): enables, ISS; IEA
- ATP5IF1 (ATP synthase inhibitory factor subunit 1): enables, IDA PMID:10831597; IDA PMID:7397110
- IGF1R (insulin like growth factor 1 receptor): enables, ISS
- LYRM4 (LYR motif containing 4): enables, IBA; IEA
- SEC13 (SEC13 homolog, nuclear pore and COPII coat complex component): enables, IEA; IBA
- UPK1A (uroplakin 1A): enables, IDA PMID:8530366
- UPK1B (uroplakin 1B): enables, IDA PMID:8530366; IBA
- UPK2 (uroplakin 2): enables, IDA PMID:8530366; IBA
- UPK3A (uroplakin 3A): enables, IDA PMID:8530366

Genes annotated directly: enables, IEA (127):
POPDC1, CLDN4, KRT24, VCL, FGG, CLDN2, NEFM, KRT40, KRT84, KRT76, LOC100336907, LMNB2, KRTAP24-1, KRT38, LOC787600, EPB41L2, KRT28, COPE, SNTB2, KRT39, LMNA, STX2, CLDN16, LOC100294937, KRT35,
EPB41L3, CLDN19, KRT31, KRT3, KRT20, KRT78, CLDN11, A0A3Q1M3R3, CLTB, LAD1, SYNM, COPG2, BFSP1, KRT36, NDUFAB1, KRT17, KRT18, KRT27, PRPH, OTOG, EPB41L1, CLDN5, SNTG1, IFFO1, KRT13,
HMOX1, COPB2, KRTAP3-1, CLDN34, CLDN6, KRT4, CROCC, KRT86, KRT25, CLDN3, KRT82, COPG1, KRTAP11-1, KRT19, SEH1L, KRT9, LOC507184, KRT23, KRT37, CLDN10, F1MJB5, CLDN23, SNTA1, ARCN1, KRT12,
KRT42, KRT32, KRTAP3-3, CTNNA1, COPB1, KRT10, EPB41, CLDN8, CLTC, TGM3, CLDN1, CLDN15, OLFM4, IFFO2, CRYAB, KRT15, OC90, CLDN9, LOC515823, E1BHK4, CLDN18, SYNC, KRT14, KRTAP27-1, A0AAA9SVB1,
NES, KRT33A, KRT5, NEFH, CLDN20, CLDN17, KRT26, KRT85, CLDN7, CRYAA, CLTA, COPA, KRT89, BFSP2, SNTG2, KRT77, LMNB1, KRT1, HMGCL, LOC112444630, SNTB1, A0AAA9T462, A0AAA9RYM6, CLDN14, KRT2,
CLDN25, KRT222

Genes annotated directly: enables, IBA (13):
- ACTL7A (actin like 7A)
- ACTL7B (actin like 7B)
- ARC (activity regulated cytoskeleton associated protein)
- DSP (desmoplakin)
- EPPK1 (epiplakin 1)
- EVPL (envoplakin)
- POPDC3 (popeye domain cAMP effector 3)
- PPL (periplakin)
- PSMD11 (proteasome 26S subunit, non-ATPase 11)
- PSMD13 (proteasome 26S subunit, non-ATPase 13)
- PSMD6 (proteasome 26S subunit, non-ATPase 6)
- SEC31B (SEC31 homolog B, COPII coat complex component)
- VPS25 (vacuolar protein sorting 25 homolog)

Complexes and other annotated entities (1):
- Clathrin, endocytosis-mediating complex, CLTB variant: enables, NAS PMID:15502812
